Curated Gene Ontology annotations of one organism
Evidence codes: ISS sequence or structural similarity

host cell cytoplasm (cellular component, GO:0030430)
- L (RNA-directed RNA polymerase L): located in, ISS
- N (Nucleoprotein): located in, ISS

Organism: Golden Gate virus
